microRNA set: SNTG1
Species: Homo sapiens
Database: miEAA, NPInter mature

microRNAs (8):
hsa-miR-1184, hsa-miR-218-1-3p, hsa-miR-409-3p, hsa-miR-4279, hsa-miR-511-5p, hsa-miR-545-3p, hsa-miR-7-1-3p, hsa-miR-7-2-3p
